# mitochondrial rna metabolic process

Organism: Homo sapiens
Source: Harmonizome dataset GO Biological Process Annotations
Set type: biological process
Association: gene-biological process associations from curated gene annotations
Measurement: association by literature curation

The chemical reactions and pathways involving RNA transcribed from the mitochondrial genome and occurring in the mitochondrion. (Gene Ontology, GO_0000959)

Genes (21):
SUPV3L1, MRPL12, TEFM, TFB2M, TFAM, TARS2, EARS2, PPARGC1B, DARS2, MTO1, YARS2, MTERF4, TRMT10C, SLC25A33, TRMT61B, AARS2, ELAC2, MTERF1, PNPT1, TWNK, POLRMT

Link: http://amigo.geneontology.org/amigo/term/GO:0000959
